# Pathological accumulation of air in tissues

Organism: Homo sapiens
Source: Enrichr library DisGeNET
Set type: genes associated with a disease
Resource: https://www.disgenet.org

Genes (20):
- ABCA3 (ATP binding cassette subfamily A member 3)
- APOE (apolipoprotein E)
- BICD1 (BICD cargo adaptor 1)
- CCL5 (C-C motif chemokine ligand 5)
- CEBPA (CCAAT enhancer binding protein alpha)
- EPHX1 (epoxide hydrolase 1)
- FBLN5 (fibulin 5)
- FGF7 (fibroblast growth factor 7)
- FGFR2 (fibroblast growth factor receptor 2)
- HGF (hepatocyte growth factor)
- IFNG (interferon gamma)
- KL (klotho)
- MET (MET proto-oncogene, receptor tyrosine kinase)
- NFE2L2 (NFE2 like bZIP transcription factor 2)
- NOS2 (nitric oxide synthase 2)
- PPP2R2A (protein phosphatase 2 regulatory subunit Balpha)
- PPP2R2C (protein phosphatase 2 regulatory subunit Bgamma)
- PPP2R5A (protein phosphatase 2 regulatory subunit B'alpha)
- SERPINA1 (serpin family A member 1)
- TP53 (tumor protein p53)
